Compound: RESCINNAMINE
Species: Homo sapiens
Database: Probes & Drugs

Targets (7):
- ADRA1A (adrenoceptor alpha 1A): biochemical pActivity 5.46
- CACNA1C (calcium voltage-gated channel subunit alpha1 C): biochemical pActivity 5.29
- KCNH2 (potassium voltage-gated channel subfamily H member 2): biochemical pActivity 6.0
- L3MBTL1 (L3MBTL histone methyl-lysine binding protein 1): biochemical pActivity 4.45
- PTGS1 (prostaglandin-endoperoxide synthase 1): biochemical pActivity 4.94
- SLC18A2 (solute carrier family 18 member A2): inhibitor; drug target
- SLC6A3 (solute carrier family 6 member 3): biochemical pActivity 4.72
